NSC260594
Homo sapiens, Probes & Drugs

Targets (10):
- FTL (ferritin light chain): biochemical pActivity 4.9
- KDM4E (lysine demethylase 4E): biochemical pActivity 4.4
- KMT2A (lysine methyltransferase 2A): biochemical pActivity 4.5
- L3MBTL1 (L3MBTL histone methyl-lysine binding protein 1): biochemical pActivity 4.6
- MAPT (microtubule associated protein tau): biochemical pActivity 5.12
- POLB (DNA polymerase beta): biochemical pActivity 6.45
- RAD52 (RAD52 DNA repair protein): biochemical pActivity 5.89
- RORC (RAR related orphan receptor C): biochemical pActivity 5.6
- SKA: biochemical pActivity 5.5
- USP2 (ubiquitin specific peptidase 2): biochemical pActivity 4.85
